# carboxylic acid transmembrane transporter activity (GO:0046943)

Organism: Caenorhabditis elegans
Source: WormEnrichr library Coexpression Predicted GO Molecular Function 2018
Set type: genes predicted for the term from their co-expression with genes already linked to it

Genes (142):
aat-5, abt-4, abts-3, AC3.5, ace-2, acl-7, acox-1.4, ads-1, alh-12, alh-6, apy-1, aqp-7, asm-2, asp-5, avr-15, azin-1, B0303.11, bar-1, bcat-1, best-14, best-24, C04E12.4, C18B2.5, C26B9.5, C31H5.6,
cah-4, camt-1, cept-1, cest-26, cpna-1, cpz-2, csq-1, ctsa-1.1, ctsa-2, ctsa-3.1, cyp-33C7, cyp-33C9, dhcr-24, dhs-3, dlk-1, eat-6, eppl-1, exc-15, F21D12.3, F22E12.1, F35C8.5, F56F10.1, fard-1, fshr-1, fut-1,
gba-1, gcp-2.1, gcst-1, ges-1, glna-2, glt-1, got-1.2, gpa-12, gst-36, gta-1, haf-4, haf-9, hmit-1.3, hyl-2, inx-16, ipgm-1, itr-1, K02F3.2, kcc-1, kcc-2, kin-16, kin-2, klp-4, kvs-5, lgc-50,
lin-18, mbl-1, mca-2, mct-3, mct-4, mgl-2, mop-25.1, mrp-1, msi-1, mxl-3, nep-2, nhx-2, nhx-4, nhx-8, nkb-3, npr-28, pbo-4, pcp-1, pcp-2, pcp-3, pcp-4, pde-4, pept-1, pept-3, pgp-10,
pgp-11, pgp-12, pgp-3, pmt-1, prdh-1, R07E3.1, R09F10.1, rhr-1, saeg-1, sesn-1, slcf-1, slo-2, sma-10, spl-1, spl-3, sulp-2, sulp-7, swt-1, tat-2, tax-6, tdo-2, tom-1, tpa-1, tps-1, trak-1,
twk-34, ugt-12, ugt-17, ugt-58, vha-11, vha-16, vha-4, vha-5, vha-6, Y32F6A.4, Y32F6B.1, Y47G6A.5, Y70G10A.3, Y7A5A.1, zipt-2.1, zipt-2.2, zmp-3
